Transcription factor: SOX2 (SRY-box transcription factor 2)
Species: Homo sapiens
Database: TransmiR v3, literature

Activated microRNAs (22):
- hsa-mir-124-2: PMID 25156079
- hsa-mir-1251: PMID 25156079
- hsa-mir-135b: PMID 25156079
- hsa-mir-182: PMID 25156079, 27226706
- hsa-mir-183: Hep3B;Huh7, ChIP, Luciferase reporter assay; PMID 25156079, 27226706, 35236826
- hsa-mir-19b-2: PMID 25156079
- hsa-mir-22: PMID 25156079
- hsa-mir-29b: PMID 23266889
- hsa-mir-302a: PMID 18710938, 18725401
- hsa-mir-302b: PMID 18710938, 18725401
- hsa-mir-302c: PMID 18710938, 18725401
- hsa-mir-302d: PMID 18710938, 18725401
- hsa-mir-324: PMID 25156079
- hsa-mir-367: PMID 18710938, 18725401
- hsa-mir-425: GBM1A, ChIP; PMID 32905473
- hsa-mir-486: HEK-293T, ChIP, Luciferase reporter assay; PMID 32094299
- hsa-mir-577: PMID 25156079
- hsa-mir-7-1: PMID 25156079
- hsa-mir-7-3: PMID 25156079
- hsa-mir-766: PMID 25156079
- hsa-mir-942: PMID 25156079
- hsa-mir-96: PMID 27226706

Repressed microRNAs (5):
- hsa-mir-9-2: PMID 25156079
- hsa-mir-200c: PMID 24658157
- hsa-mir-141: PMID 24658157
- hsa-mir-301a: PMID 25156079
- hsa-mir-424: PMID 25156079

Regulated microRNAs, direction not stated (3):
- hsa-mir-137: PMID 20368621
- hsa-mir-181a-2: PMID 25156079
- hsa-mir-302: PMID 22847005
